negative regulation of cell integrity MAPK cascade
Saccharomyces cerevisiae S288C, Gene Ontology annotations

Any process that stops, prevents or reduces the frequency, rate or extent of a cell integrity MAPK cascade.

Identifier: GO:1903138
Synonyms: negative regulation of cell integrity MAPK pathway
Parent terms: is a negative regulation of stress-activated MAPK cascade; is a regulation of cell integrity MAPK cascade
Regulates: negatively regulates cell integrity MAPK cascade
Aspect: biological process
Evidence codes: IDA direct assay; IGI genetic interaction; IMP mutant phenotype

Genes annotated directly (4):
- MSG5 (tyrosine/serine/threonine protein phosphatase MSG5): involved in, IGI with SAC7 (part of fungal-type cell wall organization or biogenesis; has input SLT2) PMID:10625705; IMP (part of fungal-type cell wall organization or biogenesis; has input SLT2) PMID:10625705; IGI with MKK1 (part of fungal-type cell wall organization or biogenesis) PMID:11923319; IDA (part of fungal-type cell wall organization or biogenesis; has input SLT2) PMID:14703512; 3 more
- PTP2 (tyrosine protein phosphatase PTP2): involved in, IDA PMID:9224718
- PTP3 (tyrosine protein phosphatase PTP3): involved in, IDA PMID:9224718
- ZEO1 (Zeo1p): acts upstream of or within, IMP PMID:12949174
